Gene list: spinal cord injury model
Species: Homo sapiens
Database: Enrichr library Enrichr Users Contributed Lists 2020
Set type: gene lists contributed by users
Resource: https://maayanlab.cloud/Enrichr

Genes (15):
VEGFA, GBP3, CASP3, IL6, FGF2, NES, NTF3, MAP2, TP53, BDNF, SOX2, GBP2, GFAP, NEUROG2, GBP1
